# hepatoblastoma

Organism: Xenopus laevis
Source: Alliance of Genome Resources disease annotations
Evidence codes: IEA electronic annotation

A malignant neoplasm occurring in young children, primarily in the liver, composed of tissue resembling embryonal or fetal hepatic epithelium, or mixed epithelial and mesenchymal tissues. (Stedman, 25th ed)

Associated genes (28):
- apoa1.L (apolipoprotein A-I L homeolog): marker via orthology, IEA based on APOA1 (Hsa)
- apoa1.S (apolipoprotein A-I S homeolog): marker via orthology, IEA based on APOA1 (Hsa)
- axin2l.L (axin 2 like L homeolog): marker via orthology, IEA based on AXIN2 (Hsa)
- axin2l.S (axin 2 like S homeolog): marker via orthology, IEA based on AXIN2 (Hsa)
- cdh1.L (cadherin 1, type 1 L homeolog): marker via orthology, IEA based on CDH1 (Hsa)
- cdh1.S (cadherin 1, type 1 S homeolog): marker via orthology, IEA based on CDH1 (Hsa)
- cldn1.L (claudin 1 L homeolog): marker via orthology, IEA based on CLDN1 (Hsa)
- cldn1.S (claudin 1 S homeolog): marker via orthology, IEA based on CLDN1 (Hsa)
- ctnnb1.L (catenin beta 1 L homeolog): marker via orthology, IEA based on CTNNB1 (Hsa)
- ctnnb1.S (catenin beta 1 S homeolog): marker via orthology, IEA based on CTNNB1 (Hsa)
- dpep1.L (dipeptidase 1 L homeolog): implicated via orthology, IEA based on DPEP1 (Hsa)
- fas.S (Fas cell surface death receptor S homeolog): marker via orthology, IEA based on FAS (Hsa)
- gpc3.L (glypican 3 L homeolog): marker via orthology, IEA based on GPC3 (Hsa)
- gpc3.S (glypican 3 S homeolog): marker via orthology, IEA based on GPC3 (Hsa)
- mki67.L (marker of proliferation Ki-67 L homeolog): implicated via orthology, IEA based on MKI67 (Hsa)
- mki67.S (marker of proliferation Ki-67 S homeolog): implicated via orthology, IEA based on MKI67 (Hsa)
- nap1l1.L (nucleosome assembly protein 1 like 1 L homeolog): marker via orthology, IEA based on NAP1L1 (Hsa)
- nap1l1.S (nucleosome assembly protein 1 like 1 S homeolog): marker via orthology, IEA based on NAP1L1 (Hsa)
- sall1.L (spalt-like transcription factor 1 L homeolog): marker via orthology, IEA based on SALL1 (Hsa)
- sall1.S (spalt-like transcription factor 1 S homeolog): marker via orthology, IEA based on SALL1 (Hsa)
- sall4.L (spalt-like transcription factor 4 L homeolog): marker via orthology, IEA based on SALL4 (Hsa)
- sall4.S (spalt-like transcription factor 4 S homeolog): marker via orthology, IEA based on SALL4 (Hsa)
- smo.L (smoothened, frizzled class receptor L homeolog): marker via orthology, IEA based on SMO (Hsa)
- smo.S (smoothened, frizzled class receptor S homeolog): marker via orthology, IEA based on SMO (Hsa)
- spop.L (speckle type POZ protein L homeolog): marker via orthology, IEA based on SPOP (Hsa)
- spop.S (speckle type POZ protein S homeolog): marker via orthology, IEA based on SPOP (Hsa)
- zfhx3.L (zinc finger homeobox 3 L homeolog): marker via orthology, IEA based on ZFHX3 (Hsa)
- zfhx3.S (zinc finger homeobox 3 S homeolog): marker via orthology, IEA based on ZFHX3 (Hsa)

Identifier: DOID:687
Synonyms: HBL; hepatoblastomas
Parent terms: is a liver cancer; is a Complex and Mixed Neoplasms
